Relations of Homo sapiens ACTL9 in curated interaction databases, through Pathway Commons

ACTL9 interacts with QRICH1 (BioGRID) [PMID 32296183].